Organism: Homo sapiens
Source: Harmonizome dataset HPO Gene-Disease Associations
Set type: phenotype
Association: gene-phenotype associations by mapping disease genes to disease phenotypes
Measurement: association by data aggregation

Genes (40):
COL7A1, PTEN, GRIP1, SF3B4, AKT1, NIPBL, ERF, EYA1, PAX1, TP63, ORC6, POLR1D, POLR1C, CDT1, GLI3, TSHZ1, SIX6, HDAC8, CDC6, SIX1, GSC, SIX5, DCHS1, FGFR3, RAD21,
SMC1A, RPL26, POMT1, FRAS1, ORC1, ORC4, EFTUD2, FGFR2, TWIST1, BMP4, SOST, FAT4, SMC3, FREM2, TCOF1

Gene set: atresia of the external auditory canal
Absence or failure to form of the external auditory canal. (Human Phenotype Ontology, HP_0000413)
Link: http://compbio.charite.de/hpoweb/showterm?id=HP:0000413
